Organism: Xenopus laevis
Source: Gene Ontology annotations
Aspect: biological process
Evidence codes: IEA electronic annotation; ISS sequence or structural similarity

Genes annotated directly (2):
- triap1.L (TP53 regulated inhibitor of apoptosis 1 L homeolog): acts upstream of or within, ISS
- triap1.S (TP53 regulated inhibitor of apoptosis 1 S homeolog): acts upstream of or within, ISS

Genes annotated directly: acts upstream of or within, IEA (21):
pitpnc1.L, atp10b.L, atp11b.L, atp11c.L, pitpnb.L, pitpnb.S, atp8b3.L, atp9b.L, atp8b1.S, atp11c.S, pitpnb.2.L, pitpna.S, atp11a.S, atp8a1.L, pitpna.L, atp8b4.L, atp8b4.S, pitpnm2.L, atp10a.L, atp8a1.S, atp11a.L

Further genes annotated to more specific terms (8):
cptp.L, mfsd2a.L, mfsd2a.S, mfsd2b.L, plscr1.L, plscr2.S, plscr3.L, plscr4.L

GO term: phospholipid transport
The directed movement of phospholipids into, out of or within a cell, or between cells, by means of some agent such as a transporter or pore. Phospholipids are any lipids containing phosphoric acid as a mono- or diester.
Identifier: GO:0015914
Parent terms: is a lipid transport; is a organophosphate ester transport
Child terms with annotated genes: phospholipid translocation (4); lysophospholipid transport (3); ceramide 1-phosphate transport (1)
